nitrite transport
Rattus norvegicus, Gene Ontology annotations

The directed movement of nitrite into, out of or within a cell, or between cells, by means of some agent such as a transporter or pore.

Identifier: GO:0015707
Parent terms: is a inorganic anion transport; is a nitrogen compound transport
Aspect: biological process
Evidence codes: ISO sequence orthology

Genes annotated directly (1):
- Slc11a1 (solute carrier family 11 member 1): acts upstream of or within, ISO
